# negative regulation of myoblast differentiation

Organism: Xenopus tropicalis
Source: Gene Ontology annotations
Aspect: biological process
Evidence codes: IEA electronic annotation; ISS sequence or structural similarity

Any process that stops, prevents, or reduces the frequency, rate or extent of myoblast differentiation. A myoblast is a mononucleate cell type that, by fusion with other myoblasts, gives rise to the myotubes that eventually develop into skeletal muscle fibers.

Genes annotated directly (2):
- ankrd2 (ankyrin repeat domain 2 (stretch responsive muscle)): acts upstream of or within, IEA
- tmem182 (transmembrane protein 182): acts upstream of or within, ISS

Identifier: GO:0045662
Synonyms: down regulation of myoblast differentiation; down-regulation of myoblast differentiation; downregulation of myoblast differentiation
Parent terms: is a negative regulation of cell differentiation; is a regulation of myoblast differentiation
Regulates: negatively regulates myoblast differentiation
